deoxyribonuclease (pyrimidine dimer) activity
Homo sapiens, Gene Ontology annotations

Catalysis of the endonucleolytic cleavage near pyrimidine dimers to products with 5'-phosphate.

Identifier: GO:0033892
Parent terms: is a DNA endonuclease activity; is a hydrolase activity, acting on ester bonds
Aspect: molecular function
Evidence codes: IDA direct assay

Genes annotated directly (2):
- DNA2 (DNA replication helicase/nuclease 2): enables, IDA PMID:18995831
- APEX1 (apurinic/apyrimidinic endodeoxyribonuclease 1): enables, IDA PMID:19188445; IDA (part of telomere maintenance) PMID:24703901
